Gene set: MP_SMALL_LUNG_SACCULE
Species: Mus musculus
Database: MSigDB 2026.2.Mm, Mammalian Phenotype Ontology
Description: reduced size of the transient dilations of the developing alveolar (or transient) ducts, which transform into a transitory alveolar duct as soon as it develops further branches; the last transitory saccule formed on each pathway is a terminal saccule that develops into an alveolar sac after birth
Exact source: MP:0010827

Members (8):
- Ccn2 (cellular communication network factor 2)
- Trip11 (thyroid hormone receptor interactor 11)
- Gli2 (GLI-Kruppel family member GLI2)
- Zswim8 (zinc finger SWIM-type containing 8)
- Nfib (nuclear factor I/B)
- Kcnj13 (potassium inwardly-rectifying channel, subfamily J, member 13)
- Pthlh (parathyroid hormone-like peptide)
- Bmper (BMP-binding endothelial regulator)
